mmu-miR-194-2-3p
Mus musculus, DIANA-TarBase v9

Targets supported by HITS-CLIP (199):
Stk25, Nedd4, Dsc2, Aars1, Rdx, Ptprk, Hectd3, Mad2l2, Psmd4, Prdx4, Setd1a, Rbm47, Ankrd44, Pde4dip, Vcl, Cnih1, Ugt2b34, Smu1, Cabin1, Gna13, Csnk1g1, Cox14, Lpin2, Cyp2f2, Mtpap,
Cobl, Ankrd46, Cab39, Osbpl11, Dcaf11, Slc46a3, Ca8, Psme4, Plin2, Ppme1, Egfr, Usp8, Stx5a, Csnk1a1, Ephx1, Ufd1, Egfl7, Psmc3, Ankrd52, Slco1b2, Gpld1, Plod3, Prkd3, Acadvl, Khnyn,
Cpeb2, Srpra, Mid2, Ptpn9, Itm2b, Ctsb, Hmgcs2, Oit3, Acat1, Pds5a, Chd7, Prmt7, Scrib, Ppp1r12c, Serinc3, Dop1b, Nes, Plrg1, Stt3b, Celf1, Fst, Dcaf12, Dact1, Pex3, Ogdh,
Pkd1, Yes1, Txndc12, Lin7c, Adra1b, Itih2, Rps5, Ddb1, Lrp1, Gtf3c1, Srbd1, Rhot2, Uba1, Sirt4, Cald1, Ndufb9, Fiz1, Vcpip1, Map3k5, Dcxr, Ppp2r5e, Prrc2a, Sec24d, Tmem126b, Mfsd2a,
Ociad1, Trappc10, Cyp51, Slc16a2, Cpd, Tpra1, Cps1, Stard10, Aff4, Dcp1a, Pofut4, Cops7a, Atp5f1a, Fam234a, Gramd1a, Vasp, Ppp6r3, Dlst, Hic1, Pcdh1, Slc30a5, Fbxo45, Pid1, Zbtb7a, Cpq,
Abcb11, Ciao1, Gars1, Pitpnm2, Krit1, Pnpla8, Ankib1, Mug2, Tm9sf1, Rnf44, Gpc4, Sec61a1, BC028528, Ube3c, Man1a2, Rab5if, Tusc2, Pgrmc1, Mthfd1, Bcl6, Sec24a, Xdh, Susd6, Gpr146, Ces3a,
Rtn3, Ugt2a3, Pura, Ddx21, Mug1, Btg2, Ets2, Pon1, Ube2r2, Atp6v1b2, Xbp1, Ubr4, Hgs, Tns1, Klf12, Dsp, Cdc42bpb, Lemd3, Notch2, Tmem214, Dnaja2, Bak1, Pcnx1, Usp27x, Gcdh,
Pi4ka, Gys2, Calr, Ap2b1, Rnh1, Hcfc1, Mapkapk2, Kat7, Ttll4, Kdm2a, Ctps2, Uqcrh, Cp, Lamp1, Btbd7, Epg5, Acaa2, Klhl24, Fasn, Snd1, Herc1, Birc6, Myc, Slc25a47

Targets supported by qCLASH (2):
- Plp2 (proteolipid protein 2)
- Rpl18a (ribosomal protein L18A)
